ADORA2A (Homo sapiens): relations recorded in MSigDB transcription factor motif sets

ADORA2A has its expression controlled by JUN; MAZ; PAX4; POU2F1.